Organism: Homo sapiens
Source: ChEA3 tissue library, retina
Content: genes co-expressed with the factor in samples of this tissue

Co-expressed genes (300):
ID3, PRSS23, KANK2, RP11-100G15.7, GLIS1, ERCC6, PRR16, AC234582.2, RP11-761N21.2, FOXS1, FTH1P15, ALG1L6P, EVC, DENND10P1, SPOCK1, FAM20C, SYNC, CHRDL1, RP11-550F7.1, KCNK2, KLHL5, CSF1, IQCJ-SCHIP1, RP11-101E3.5, RARG,
HEXIM1, TEKT4, LAMA4, OPN3, DAMA-236L13.20, NR2F1, SIX1, TAGLN2P1, RP11-101E5.7, RIN1, PLSCR4, ASPH, LPCAT2, SNRPEP4, DOK1, RP11-77K12.1, TRAM2, GJD3, HSPB1P1, AC096582.9, PCDHGA11, AC090094.1, RP11-261C10.7, CAV1, FAM114A1,
CKS1BP3, RUNX2, KCNIP3, IFNA1, PLK2, RP4-583P15.14, TCAF2P1, EEF1DP2, ADAM12, RP11-540D14.8, RPS6KA2, CALHM2, CNN2P9, ACKR3, LXN, SHLD2P3, RASA4DP, NRP1, G6PD, PDLIM7, GALNT2, SDC3, ZCCHC24, PCDHGC5, FAM86DP,
TPM1, IFNWP19, SUSD5, MMP2, VIM, TRIOBP, EHD2, CIMAP1C, CCDC80, RHOJ, KCTD4, RARB, PYROXD2, HTATSF1P2, TGFB1I1, RP4-576H24.4, CYP2F2P, CSPG4P13, SH3RF1, KRT32, MAP3K14, PAPSS2, PML, PLEKHG4, TICAM2,
HTR7P1, ADAMTS12, NGF, FBN1, S100A3, LMNA, PSMD4P1, EMP3, AC008155.2, AC003006.7, PLPP4, CBR3, MTMR11, PKD2, IL12A, MTX1LP, OLFML2A, IGFBP6, LOXL2, NAV1, RP11-350J20.9, CCDC190, RP11-989E6.13, IFNA8, HTR1D,
CARD19, VEGFC, MYOF, FOXE1, ALCAM, DCBLD1, AHRR, PXDN, CTD-2583A14.9, SELPLG, RP11-622C24.1, TNS2, RPSAP5, CLCF1, FN1, HMGA1P5, PCED1B, ABC13-48559800H2.1, HEG1, NR2F2, FOXD1, NKX3-2, MEGF6, VCAN, CCBE1,
AXL, LAMC1, PNPLA2, MSMP, FHL3, SHOX2, P2RX6P, CCDC85B, PPP1R9B, BAG3, SMAD7, MYO18A, KRT43P, DYSF, BGLAP, ELL2, TRIM8, SYNJ2, STC2, GBP1, FAP, ARTN, MYL6, SEC24D, HPCAL1,
BMP1, RP11-96J15.1, CTD-2207O23.10, CDC42EP3, ARHGAP18, KRT86, ACTN4, SLC9A7P1, RP13-128O4.3, CAPN2, ITGB5, CAPN5, NMT2, HGSNAT, YBX1P2, MAFIP, PLOD2, TAGLN2, TPM2, IGFBP7, TGFBI, UBA7, AKR1B10, TIMP2, IKBKE,
RGS4, INHBA, KCNMA1, PDLIM1P4, INSYN2B, AC107983.4, UGDH, AKR1C3, LGALS1, TK2, CCDC9B, C11orf68, AHR, ASAP2, TM4SF1, FHIP2A, ADAM21, TLR4, CTXN1, MYLK, PHLDA3, CITED2, ITGB1, RASSF9, MSRB3,
BNC2, MRC2, VEPH1, VCL, ADAMTSL1, ATP2B4, CAVIN1, RP11-5A19.5, WNT10B, TLX2, CCN1, IGFBP1, RP11-603B24.2, CREB3L1, SAP30, ITGA5, SLC29A1, ANKRD63, ARL14, CGB8, PMS2P10, GNAI2, FHOD1, UCN2, SPEG,
KRT38, KCNN4, DNMBP, ZNRF2P1, GDF6, RP11-756A22.7, TKT, GGN, DRAP1, NDST1, PARVA, AC093724.2, VAMP5, NMU, PPIAP19, ZP1, CHST3, FAM89B, TMEM171, THBS1, BANK1, BAX, DCBLD2, WASHC2FP, TAX1BP3,
JPH2, RRAS, NBPF7P, GIP, EXT1, B3GNT9, CTD-2545G14.7, LRP12, FKBP9, AMTN, CTD-2021A8.3, FZD1, IRF2BPL, SFRP1, P2RX6, ETHE1, PRICKLE4, CMKLR2, STK17A, FOXC2, TNFRSF11A, RPS26P6, SH2D4A, PHLDB1, RHBDF1

Transcription factor: ATOH8 (atonal bHLH transcription factor 8)
